GO term: actin binding
Species: Nakaseomyces glabratus CBS 138
Database: Gene Ontology annotations
Description: Binding to monomeric or multimeric forms of actin, including actin filaments.
Identifier: GO:0003779
Parent terms: is a cytoskeletal protein binding
Child terms with annotated genes: actin monomer binding (2); actin filament binding (13)
Aspect: molecular function
Evidence codes: IEA electronic annotation

Genes annotated directly: enables, IEA (10):
- ABP1 (Abp1p)
- BNR1 (formin BNR1)
- CAGL0D05962g
- CAGL0G05049g
- CAGL0J08206g
- CAGL0K01133g
- CAP2 (F-actin-capping protein subunit beta)
- COF1 (cofilin)
- PFY1 (profilin)
- SLA2 (Sla2p)

Further genes annotated to more specific terms (12):
AIP1 CAGL0F00517g CAGL0G04895g CAGL0G07909g CAGL0G09735g CAGL0K01595g CAGL0K02783g CAGL0K03487g CAGL0K07095g CAGL0L05390g CAGL0L08338g CAGL0M12595g
